Organism: Danio rerio
Source: Alliance of Genome Resources disease annotations
Evidence codes: IEA electronic annotation

Associated genes (1):
- slc9a7 (solute carrier family 9 member 7): implicated via orthology, IEA based on SLC9A7 (Hsa)

Disease: X-linked intellectual developmental disorder 108
A syndromic X-linked intellectual disability characterized by global developmental delay, delayed walking, and poor speech acquisition that has material basis in hemizygous mutation in the SLC9A7 gene on chromosome Xp11.3.
Identifier: DOID:0111844
Synonyms: MRX108; XLID108; X-linked mental retardation 108
Parent terms: is a syndromic X-linked intellectual disability; is a X-linked recessive disease
